Ono 3403
Homo sapiens, Probes & Drugs

Targets (4):
- PRSS1 (serine protease 1): biochemical pActivity 7.95
- NGFG: biochemical pActivity 5.76
- F2 (coagulation factor II, thrombin): biochemical pActivity 5.44
- PLG (plasminogen): biochemical pActivity 6.06
